# rRNA catabolic process (GO:0016075)

Organism: Drosophila melanogaster
Source: FlyEnrichr library GO Biological Process GeneRIF Predicted zscore
Set type: genes predicted for the term from their co-expression with genes already linked to it

Genes (36):
Sse, csul, pea, Su(fu), polo, Cdc6, Hpf1, Hel25E, FLASH, SuUR, Ptp61F, r2d2, lwr, Grip75, Kap-alpha3, sub, ebi, YL-1, asun, His2Av, asl, atms, MRG15, borr, hpo,
Bub3, Panx, pch2, Apc2, Snr1, lolal, Aps, Gen, e(r), Ada3, wls
